relapsing-remitting multiple sclerosis
Saccharomyces cerevisiae S288C, Alliance of Genome Resources disease annotations

A multiple sclerosis that is characterized by relapse (attacks of symptom flare-ups) followed by remission (periods of recovery). Symptoms may vary from mild to severe, and relapses and remissions may last for days or months. More than 80 percent of people who have MS begin with relapsing-remitting cycles.

Identifier: DOID:2378
Synonyms: Acute Relapsing Multiple Sclerosis; Relapsing-remitting MS; RRMS
Parent terms: is a multiple sclerosis
Evidence codes: IEA electronic annotation

Associated genes (5):
- CTS2 (putative chitinase): marker via orthology, IEA based on CHI3L1 (Hsa), CHIA (Hsa), CHIT1 (Hsa)
- SSA1 (Hsp70 family ATPase SSA1): marker via orthology, IEA based on HSPA8 (Hsa)
- SSA2 (Hsp70 family chaperone SSA2): marker via orthology, IEA based on HSPA8 (Hsa)
- SSA3 (Hsp70 family ATPase SSA3): marker via orthology, IEA based on HSPA8 (Hsa)
- SSA4 (Hsp70 family chaperone SSA4): marker via orthology, IEA based on HSPA8 (Hsa)
